# Ribose-5-phosphate Isomerase Deficiency

Organism: Rattus norvegicus
Source: SMPDB, Enrichment Map gene sets
Note: members projected from human orthologs

Genes (13):
Fbp1, Pfkl, Tkt, Rbks, Aldoa, Rpia, Gpi, Prps1l1, Taldo1, Rpe, Pgm1, Pgls, G6pd

Identifier: SMP0000519
